Organism: Homo sapiens
Source: miEAA, miRWalk Pathways mature

microRNAs (3):
hsa-miR-222-3p, hsa-miR-1301-3p, hsa-miR-149-5p

microRNA set: 0 Folic Acid Network
